Gene list: LEF1 (mouse)
Species: Mus musculus
Database: Enrichr library TRANSFAC and JASPAR PWMs
Set type: genes with a predicted binding motif of a transcription factor near the promoter
Resource: http://jaspar.genereg.net/html/DOWNLOAD/

Genes (1729):
Pimreg, Cst11, P2rx1, Kcnq3, Elmod1, Mast3, Spag16, Mfn2, Gsdme, Proc, Rps6, Fbxl6, Armc8, Etfb, C1ql4, Cdc37l1, Lima1, Kcnc1, Esam, Krt33a, Arsg, Znhit6, BC055111, Evi2b, 4933412E24Rik,
Guk1, Dusp22, Ly6c1, Tmem201, Gpc3, Scd2, Slc41a1, Rfx2, Ier3, Inpp1, Celf1, Agfg2, Plxnb3, Adam1b, Sh3gl2, Ramacl, Neb, Atp5me, Col17a1, Bpnt2, Cyp2d10, Cldn15, Lemd1, Lrrc32, Parvb,
Il18rap, Blk, Hps4, Ska1, Csprs, Phactr2, Tmem184a, EGAM-1C, Traf4, Ciao2a, Gngt1, Cyp2c70, Mettl9, Potefam3a, Hoxc13, Zc3hav1, Melk, Wnt9b, Sstr3, Or8c9, Lhx4, Uaca, Ninj2, Scarf2, Or52ac1,
Cd9, Emb, Eif2b4, Ftcd, Htr3a, Or5h24-ps1, Rnf141, ODZ1, Cmtm4, Plp2, Ifngr1, Csrp3, Grxcr1, Srbd1, Xab2, Dnmt3l, Tec, Aadat, LOC100503388, Dpp9, Lrp5, Cyp2c39, Slc12a7, Bag3, Aurka,
Brip1, Decr2, Abcc4, Cdip1, Rarres2, Ablim2, Msh6, Stmn1, Vmn2r91, Clip4, Alkal1, Slc10a2, Or10d5, Atr, Tmem219, Tprg1, Dlc1, Vmn1r222, Plce1, Rassf2, Mturn, Tmem106a, R3hdml, Fem1al, Gpx4,
Sec16a, Spin2c, Kars1, Wnk2, Neurod6, Septin1, Lgi1, Mansc4, Mybpc2, Krt71, Sidt1, Arhgap8, Fga, Dnajc10, Gabrb2, Pygl, Bco2, Phf12, Kcna2, 4930567H17Rik, Eif3a, Il22ra2, Mpped2, Nufip2, Crmp1,
Asphd1, Fam184b, Ssxb2, Lmo2, Bst2, Ccdc142, Ctnnbip1, Sptbn1, Hmg20a, ABP1, Rps27, Tut1, Rtl4, Gpr87, Nacc2, Akap3, Cenpl, Defa38, Npc1l1, Cdc73, Perp, Zbtb40, Specc1, Vmn2r1, Shc4,
Tesl1, Spopfm2, S1pr5, Slc52a2, Serpinb11, Drp2, Ppfia3, Trib2, Ccdc39, Trim30a, Fau, Pgls, Fli1, Ttc36, Rac2, Mefv, Gm10413, Crot, Usp48, Ndufv1, Rtkn, Gbp5, Ptpn7, Nek9, Igf2bp3,
Scgb1c1, Slc7a12, Or5bh3, Krtap19-3, Etnk2, Arid1a, Gtf2b, Abca8a, Fbp2, Nme7, Esco2, Golga4, Sack1g, Cntn6, Terf2ip, Zfp444, Lonp2, Kcnq1, Nrep, Rgs5, Apob, Wdr45, Ndufa8, Mterf3, Sec23a,
Apoc1, Or5ac24, Aqp9, Vwc2, Mrpl37, Myh4, Ptprh, Gjb5, Med20, Htra2, Slc29a2, Fen1, Agpat1, Dhrs4, Tceanc2, Cd8a, Or2b2b, Adprm, Zfp560, Clcn5, Atxn7l2, Tmem116, Ubp1, Fetub, Fam170a,
Trpc5, Cs, Slc22a28, Pmpca, Pou2f2, Or8k39, Cpsf4l, Chl1, Rnf144b, Arhgef17, Btbd7, Tmem183a, Xpo4, Usp12, Cdh24, Reep2, Mutyh, Prrc2a, Cplx4, P2ry6, Stoml3, Trhr, Vav1, Ddx25, Mcts1,
Sohlh1, Hagh, Calhm1, Pde6c, Il2ra, Cnih4, Ergic2, Spry3, Arhgap15, Fabp5, Tap2, Slc41a3, Samd4, Mrps34, Or11h7, Rdh11, Rad54b, Gatd3a, Lmod1, Tbp, H6pd, Rbm41, Krtap5-5, Evx1, Popdc2,
Elavl4, Acsl5, BC005624, Tmem79, Rundc3b, D1Pas1, Ascl4, Rsph1, Mpc1, Dsc3, Plekhg2, Or9m1, Rilpl1, Mc3r, Zfp568, Paip2, Vwde, Hhat, Mcpt4, Btnl6, Tmco4, Xlr5c, Defa30, Col6a6, Vgf,
Tmem185b, STXBP3A, Klk6, Klhl33, Adgrg6, Slc26a3, Or8s2, Vmn2r54, Nfkb2, M6pr, Gm3985, Slc38a11, Ly6a, Trmt44, Tlr9, Eva1b, Cyp2c66, Tnxb, Spryd3, Pdss2, Rapsn, Pou2f1, Cldn17, Tapbpl, Dthd1,
Cln3, Fam53b, Nt5dc3, Dnajc3, Ndp, Pum2, Smtn, Cldn2, Yars2, Iscu, Nin, Ctdsp2, Nhej1, Cdkn1b, Zbtb6, Hspa4, Trdmt1, Ppp1r10, Sh3bgrl3, Desi1, Vps51, Naxd, Ang5, Naa60, Pole,
Or4d10c, Slc5a10, Tas2r135, Galnt5, Trim36, Fnd3c2, Dync2li1, Plec, Iglon5, Hexim2, Maml2, Glra4, Bpifa5, Api5, Znrd2, Ky, Hnrnpa1, Lrrc8a, Dapl1, Arx, Camsap2, Sult4a1, Tnfsf15, Agps, Brf2,
Gm14743, Krtap4-26, Rad21l, Cimip4, Foxn4, Fgr, Ccdc85b, Cxcr2, Dus3l, Btbd1, Hsp90aa1, Tomm22, Parvg, Nadk, Dlgap5, Cryge, Lsm2, Gpr183, Zfp954, Ceacam19, Vmn2r55, Slc39a1, Plin2, Hhip, Lcorl,
Tjp3, Nbl1, Popdc3, Lrrc20, Ramp2, Cabs1, Cadm2, Smco3, Cyp4a31, Slc9b1, Furin, Mcpt2, C1s2, Defb34, Zbtb46, Cyct, Rpl9, Lce6a, Slc7a15, CK137956, Ldoc1, Pde4a, Sat2, Or10ag52, Krt79,
Kcnmb4, Tpra1, F3, Nup58, Mvb12a, A530064D06RIK, Sofu1, Dhrs3, Tbc1d22a, Dcst1, Or12d17, Tbc1d32, Set, Ccdc97, Itpripl2, Hadh, Slc14a2, Ap4m1, Treml4, Mrpl1, Tfpi2, Crybg3, Akap19, Tmem217, Trim16,
Ckm, Col12a1, Sumo2, Or2o1, Vdac1, Ogt, Ppp4r4, Zfp513, Lhfpl1, Prr7, Cnga2, Stt3b, Shisa4, Krtap2-22, Ncan, Tas2r144, Plekhj1, Neto1, Spire2, Aldh1b1, Ntf3, Mon1b, Slc4a1ap, Nkg7, Scamp5,
H2-T22, Calca, Prkcg, Phex, Wdr46, Dars2, Foxk2, Rell2, Rrm1, Xdh, Sord, Il17ra, Sfi1, Snx8, Itk, Or52ab4, Kl, Zc3h7a, Fam117b, Tnfaip8l2, Tmem258, Ppp1r3d, Zmat5, Gprin2, Cfap44, Fam169b,
Fam177a2, Stam, Npas3, Fam47e, Dele1, Cnpy4, Gpr132, Ppme1, Gfy, Cnksr1, Ugt3a2, Bhlhe40, Or8g20, Trim46, Ywhag, Utp3, Sowahb, Ush1g, Pkhd1l1, Nanos2, Il33, Vmn1r88, Glyat, Pkp1, Tssk3,
Sema3g, G6pc1, Adprs, Ptgir, Capn3, Cfap20dc, Ankra2, Fn3krp, Pld1, Rasl11b, Mrps18b, Smr2l, Gcc2, C1ra, Nps, Rbks, Prps1, Nxf7, Shld1, Pura, Tsen2, Mdfi, Ugt1a1, Amy1, Duoxa2,
Pum3, Ucma, Tnfsf10, Bmper, Nifk, H2-T10, Pdha1, Babam2, Zfp438, Aldoa, Klhl18, Or9m2, Ppp2r5a, Hdlbp, Pigr, Gria1, Vps39, Dmpk, Anln, Axl, Pih1d1, Unk, Cckbr, Zbtb12, Ralgds,
Ak1, Rgs3, Tnpo2, Samd10, Tor2a, Helq, Ccdc163, Gprc5d, Tpo, Helt, Mapre2, Adora2a, Tmem143, Nat8, Taf10, Exoc2, Sgip1, Wdr17, Atp6v1g1, Ednrb, Isyna1, Mpc2, Serhl, Clec4n, Dexi,
Rap2c, Tmem154, Lrp10, Scgb1b24, Bend6, Hrh2, Ffar2, Shpk, Pdcd11, Rasgrp3, Plod3, Ugt2b36, Myh7b, Or52b1, Kalrn, Pcnx2, Ilrun, Acads, Klhl21, Gadd45g, Tas1r3, Pip4k2b, Daam1, 4930503B20Rik, Tmsb4x,
Speer1h, Evl, Ms4a15, Adgrg2, Rsph4a, Slc36a1, Iffo1, Cdk18, BC048403, Pdx1, Rap1gds1, Apoa1, Isca1, Ikbkg, Slc22a15, Ephb2, Arl6ip1, Anapc2, Pole4, Rabgap1, Inka2, Cacnb3, Rad21, Hira, Spaca6,
Slc52a3, Fndc3c1, Colq, Scube2, Myo7b, Cpne7, Chmp4b, Pth2, AA986860, Krt36, Zfp953, Nme2, Rpl26, Dnajb12, Itpa, Nkx1-2, Chrna2, Fam177a, Mtdh, Xkr8, Gm4952, Klhdc8b, Ndfip2, Pkp4, Ap2b1,
2610528J11Rik, Niban3, Camk2n1, Slc18a2, Ubqln3, Dach1, Rnf148, Wbp1l, Niban2, Or55b3, Pfkfb2, Tmem106b, Dscc1, Cfap221, Rnf19a, Cbx5, Slc38a3, Sfpq, Slc6a7, Lims1, Cldn23, Neil1, Med4, Hnrnpa1l2-ps2, Krtap26-1,
Mpzl1, Eef1akmt2, Ralgps2, Ptbp1, Fzd4, Grm7, Tcea3, Rbm15, Mtcl2, Neurod2, Afm, Zfr, Shank2, Acp5, Senp1, Degs2, Acap2, Smap2, Upf3a, Pou3f4, Ngly1, Sema4c, Cdhr1, Ckap2, Or4f14b,
Mpnd, Cox6a2, Egfl6, 9830107B12RIK, 1600014C10Rik, Cntnap2, Neurog1, Cib2, Akap1, Nebl, Or5m3b, Mcrs1, Tbc1d14, Pdp2, Cetn2, Mpl, Hoxb8, AB124611, Irgm1, Krtap1-3, Phka2, Mrps17, Rnf217, Rapgef5, Cdk4,
Kir3dl2, Arcn1, Garin3, Asrgl1, Pdcl, Fosl1, Zscan12, Rxrg, Fbn2, Prl4a1, Abcd2, Ttc33, Eed, Tjap1, Bend7, Kdm3b, Or5h22, Baalc, Draxin, Orc2, Bcl2l15, Rgs9, Otulin, Slc12a5, Dcun1d3,
Or13f5, Pfdn6, Prkcz, Cers1, Snrnp27, Fam20b, C2cd5, Ska2, Ifit3b, Rpl7a, Lrch1, Plscr2, Hoxb4, Atg4d, Fcer1g, Ppef1, Slc16a11, Trpm3, Panx1, BC016579, Col10a1, Tjp2, Shcbp1l, Wnt10b, Poln,
Lyz1, Errfi1, Gm7609, Rbfa, Or8b38, Ccdc146, Zfp703, Snx1, Samtor, Hoxc6, Gls2, Cdc34, Mettl26, Carmil2, BC048679, Fscn2, Tcn2, Treml6, Or4f54, Tysnd1, Ly6k, Habp2, Dnmt1, Laptm4a, Fbll1,
Fbxo21, Srsf4, Plekha7, Clstn2, Enam, Pet100, Mast2, Spmap2, Atp11c, Nrip2, Cabp2, Atp7a, Gdpd5, Dhx29, Ebf1, Gm15104, Epsti1, Cyp2a22, Cpz, Gm525, Tomm40, Atraid, Myf5, Elk1, Dusp28,
Rem1, Oxnad1, Capza3, Barx1, Catspere2, Dnah17, Nfkbiz, Nav2, Cblc, Siah2, Ablim1, Plpbp, Spata4, BC006779, Mucl3, 4930503E14Rik, Angptl1, Ang3, Rbfox1, Synb, Rnls, Cnih2, Fbxw14, Mesp2, Ecm1, Suv39h1,
Pde4dip, Polr1c, Ms4a4d, Rnf6, Zfp277, Sema6b, Nupr1, Hoxb2, Inppl1, Mrpl14, Phospho1, SIGLEC5, Fbxw22, Il17f, Sla, Rps27rt, Xrcc6, Or2y1d, Tapbp, Nup214, Setd7, Chst3, Glt28d2, Cyp4f14, Ckb,
Il18, Adpgk, Tead4, Pcdh12, Arhgap6, Mid1ip1, Chchd3, Tmem240, Commd3, Or7g22, Ms4a1, Marco, Fst, Gstm1, Lrg1, Pros1, Ngf, Cyp3a57, Siah3, Pcbp2, Hspb2, Nudt14, Cst3, Best2, Nmd3,
Pelo, Zfp273, Or1x2, Uqcc6, Cenpn, Stx1b, Vmn2r92, Pcdhb7, Spire1, Acbd5, Stk32c, Ppp1r13l, Lemd2, Polr1g, Alg6, Aldh16a1, F10, Lats2, Dnah6, Arpp21, CLCA4, Alkbh7, Or8u10, Taf1d, Egfl8,
Igbp1, Oga, Nmur2, Haus3, Zbtb7b, Lcn4, Tbc1d9b, Efnb3, Fbxw8, Arid5a, Ing3, Kif23, Cd36, Retnlb, Psg27, Ikzf2, Sv2b, Or8d1b, Tsc22d3, Trp73, Gm5114, Tle2, Tmub1, Ppp1r1b, Samd7,
Vsig1, Spcs1, Tgm2, Ghsr, Ttc29, Brd2, Tsc22d1, Or4s2b, Lrrc73, Elovl1, Ppm1d, 1500009L16Rik, Cyp2d22, Vamp4, Gm7244, Gng10, Bpifb9a, Vwa7, Cd5l, Cypt12, C9orf72, Ldha, Ager, BC030307, Arl16,
Atp2a3, Vdac2, Cntn1, Unc13d, Stat5a, Ncapd3, Angptl6, Tmco1, Vmn1r194, Fbxw28, Vmn1r236, Fmo4, Lrrc49, Chid1, Xrcc4, Srgap2, Bysl, Rbak, Elac2, Mylk, Bbx, Map7, Nedd9, Fam78a, Prr16,
Plpp3, Dsn1, Gpc5, Nppa, Alpl, Zfp687, Gm8267, Fbxw20, Rpl15, Rbm4b, Csl, Fbxw18, Sft2d1, Mycbpap, Ncoa7, Mospd1, Immp2l, AY358078, Golga2, Ly6i, Tgm4, Gpr61, Agpat3, Gcm1, Dennd1b,
Sptlc3, 4921539E11Rik, Gnb4, Ggact, Lrrc3c, Srebf1, Or2y16, Or51q1c, Kyat3, Rorb, Nelfe, Sbk2, Fscn1, Tsen15, Try5, Pla2g2a, Plxna1, Tektip1, Apod, Clk2, Rgs20, Fmr1, Mx2, Atmin, Urm1,
Or4c100, Fiz1, Ptrh1, Lrrc57, Ramp1, Pfkfb1, Igsf9, Tmem89, Or10al4, Defb36, Fam229a, Gtf2h3, Itgb6, Prkca, Serpina3b, Ppp4r3c2, Inpp5b, Gpr37, Foxa1, Zic3, Or10ag53, Asgr1, Fgf1, Cpe, G6pdx,
Shisa9, Catsper4, Smad4, Epx, Cfap91, Tbc1d10c, AU015228, Cstf1, Csdc2, Ip6k3, Slc5a12, Tmem97, Gm5780, Ppm1h, Spmip10, Plcb3, Wnt5a, Ankrd1, Srp54c, Papln, Rufy1, Abi3bp, Pmepa1, Gjb1, Rasl10b,
Lysmd3, Znrf4, Col11a2, Gpr119, Tssc4, Slc25a34, Spata20, Lmtk3, Arl13b, Kntc1, Vmn1r188, Gpr3, Defa43, Zglp1, Lpcat2, Fhl2, Lpp, Kcns3, Or8d23, Ly6c2, Tpm3, Slc35g3, Sncaip, Tmem92, Fam13c,
Cops3, 1700030J22Rik, Tmem132b, Htr1b, Cfap90, Txk, Mc1r, Htatip2, Bmp15, Grtp1, Hcfc2, Magea14, Abcc12, St6galnac5, Foxo6, Calr3, Fbxw21, Pax3, Cnih3, Hmx1, Alox5ap, Slc22a2, Mideas, Trim24, Sidt2,
Fmo1, Ankfy1, Pebp4, Gcat, Sstr2, Snai1, Plcxd1, Ppfia2, Wfdc6a, Stfa2l1, Ube2u, Vcf2, Xylt2, Vtcn1, Slc22a30, Prl3b1, Serpinb9e, Itch, Scd3, Rarb, Adrm1, Hmbox1, Scn1b, Lpl, Chpf,
Mroh1, Eif4e1b, Ndrg1, Gse1, Cisd3, Icam5, Cyp2c23, Tsen34, Nek2, Eps8, Prkag2, Pou3f2, Pdk4, Gpr150, Fbxw13, Clec16a, Atic, Trpc1, Muc13, Bace1, Hectd2, Prrx1, Rell1, Art3, Crebl2,
Hsd17b2, Samd8, Dlg3, Afdn, Sfn, Rab3b, Cln8, Tubg2, Asphd2, Tmem132a, Gm5916, Pam16, Bcl7b, Vwa8, Tpd52, Cops6, Kbtbd3, Ccdc71, Tlr2, Pou4f2, Cenatac, Cd209b, Pabpc4, Pus3, Plb1,
Adamts19, Prdm12, Sdc3, Sost, Potefam3e, Snrnp70, Map7d3, Acsm2, Man2b1, Ttc21a, Cyba, Atp5mf, Mixl1, Snapc5, Grin3a, Zkscan5, Abhd10, Lrriq1, Eras, Gm7073, Calb2, Acsf2, Gpr62, Pfkm, Pnpla8,
Zar1l, S100pbp, Fancc, Phactr3, Mrap, Speer2, Mtmr7, Rlbp1, Cldn4, Cmss1, Cd40, Prpf4b, Lgr5, Gm9839, Foxred1, Slc25a22, Sack1e, Xaf1, Nudt10, Zbbx, Pgap1, Slc30a4, Bhlhb9, Mettl28, Rabgap1l,
Dpcd, Hsp90b1, Gstm3, Gab2, Zbtb42, Haus6, Tex52, Rpl23, Cdc25b, Krtap10-22, Lrp2bp, Zp2, Or9m1b, Loxl4, Tarm1, Nol4, Cyp2d9, Hoxd4, Cfap210, Psrc1, Tcf20, Wnt16, Htra4, Mkrn2os, Cyld,
Arid4b, Rffl, Ddx39b, Dnajc16, Bsnd, Cdon, OLFR13, Cuedc2, Kif11, Psmc3ip, Pkig, Spata31d1c, Pcdhb17, Taar7d, Vim, Ctbp1, Cldn12, Ccdc9, Dhh, Pex3, Thoc6, C1rb, Gm11544, Rdh7, Ppif,
Morf4l2, Csrp1, Pmp22, Fam219b, Lrp12, Spats2, Tmem190, Lrrc69, Vmn1r201, Dcn, Apoa2, Ociad1, Gosr1, Rnf208, Khk, Pim2, Knop1, Islr, Lrrc38, Vps36, P2ry10, Guca1a, Lrrcc1, Tbca, Katnal2,
Rtkn2, Gm6900, Hadhb, Cd82, Gabra5, Nasp, Kcnd2, Abi1, Prkd1, Wwp1, Bscl2, Urad, Matn4, Cyp1a1, Pcca, Csf2, ADSS, Lgi3, Adcy5, Cdc42ep5, Fcrl5, AY761184, Oc90, Or2b4, Slc22a12,
Or11h23, Or5m13b, Crx, Tgds, Gsg1, Gpa33, Sp100, Bmp4, T, Cisd1, Semp2l2b, Fam193b, Lonrf2, Csf3r, Krt35, Prg2, Nectin2, Gpr50, Agap2, Lcn2, Slc9a4, Drd1, Dab2ip, Ttc16, Med12,
Selenow, Fam111a, Srsf3, Bub3, Cspg4, Ankrd63, Pecam1, Mpst, Usp20, Capn12, Nts, Klkb1, Cfap58, Rpn1, Kiss1, Prr29, Cip2a, Whr1, Tmem273, Tnip3, Bsdc1, Syt10, Trim30b, U46068, Rnf5,
Mars1, Avpr1b, Ncbp2, Pnpla2, Tpsab1, Shisal2a, Blnk, Cemip2, Hsd17b12, Sfxn5, Smarcd1, Gdf1, Xylt1, Spmip3, Stk11, Cep97, Gcm2, Phf11, Neu1, Itgb7, Pcdh7, Krt32, Phldb3, Tceal9, Ces4a,
Cftr, Clcn6, DUSP13, Vps25, Psd4, Or8k24, Adgrl4, Csf2rb2, Rgp1, Fmn2, B2m, Gucy2c, Ddx21, Adgrf2, Xlr3b, Pate5, Tecta, Plat, Snca, Rnase11, Necab2, Fbxw19, Cps1, Lipm, Il1b,
Spink5, Hspd1, Wtip, C1s1, Mal, Ly75, Uts2b, Krt222, Loricrin, Aass, Trmt61a, Or2l13, Slc44a5, Chrnb2, Orai3, Prss28, Rxfp2, Zfp512b, Chadl, Ildr1, Coq6, Lrrc10, Guca1b, Rnf157, Tnfrsf9, Or2av9,
Ms4a10, Stx12, Rhoh, Brcc3, Saa2, Plin5, Zfp488, Acsl6, Arl9, S100b, Olfm5, Golga7b, Nek3, Vstm4, Adat2, Efcab14, Coa8, Tmem234, Tmod2, Tspan18, Or10am5, Gng7, Shisal2b, Chst13, Akt1s1,
Nsd2, Fgg, Ins1, Sox5, Scaf11, Fbxw26, Fut2b, Lmna, Ndufs8, Yipf3, Inhba, Ahcyl1, Npy1r, Twist2, Ackr1, Phox2b, Psg18, Dcaf6, Fabp1, Tmem45b, Tirap, Or5an6, 4933427D06Rik, Arhgap4, Nanos3,
Lif, Mthfr, Ascc1, Far2, Map1lc3b, Bpifb2, Lsp1, Ranbp3, E030025P04Rik, Txndc2, Tram2, Atg4c, Eda, Galnt10, Cd68, Zfp260, Pex1, Mesp1, Dguok, Tmprss2, Cenpo, Or51e2, Nkx2-1, Rhod, Ceacam3, Zfp664,
Pla2g3, Apol7c, Or4x11, Pomc, Lrrc17, Aplf, Ube2v2, Phf11b, Ccdc102a, Krt8, E2f5, Klf4, Vamp8, D630039A03Rik, Serpinb12, Hmgb4, Madd, Prr13, Ascl1, Dppa2, Cap2, Gm5592, Gm4567, Hgs, Tmem121,
Rnf10, Szt2, Lingo1, Pinlyp, Sp5, Cyp11a1, Ska3, Nup107, Pip4p2, Myh2, Nme8, Capn15, Plpp2, Wfdc5, Camkk2, Map6, Cfap36, Mrpl12, Tom1, Zbtb7a, Gm826, Cacna2d1, Amph, Ncam1, Glb1l,
Zfp759, Otx2, Hopx, Gtf2ird1, Or51ac3, Nfia, Plscr4, Cnga3, Mgat4c, Trpv3, S100a6, Foxl3, Or52i2, Gnpnat1, Riiad1, Foxc1, Eid2, Afg1l, Col5a1, Ehbp1, Nmnat2, Rbm43, Tas2r103, Selenbp1, Tap1,
Ifnb1, Gkn2, Abca15, Snrpd3, Flot1, Stac, Atl3, Myo1c, Cacna2d4, Hyal2, Hk2, Hsd17b14, Strip2, Mobp, Snrpn, Zfp647, Pdcd2, Creb3l2, Prelid2, Prdm11, Catsperz, Pgap2, Tmpo, Odad1, Ttc3
